AICARDI-GOUTIERES SYNDROME
Homo sapiens, DisGeNET, all sources

UMLS: C0393591
Class: Disease or Syndrome

Score 0.3 or more (8):
TREX1, ADAR, SAMHD1, IFIH1, RNASEH2B, RNASEH2A, RNASEH2C, USP18

Score 0.1 to 0.3 (2):
- JAG1 (jagged canonical Notch ligand 1)
- HOOK2 (hook microtubule tethering protein 2)

Score below 0.1, mostly text-mined (105):
IFNA1, IFNA13, NOTCH2, RASD1, ATRIP, RNASET2, CGAS, CCND1, CASP9, CTNNB1, IL6, RPS19, TNF, SLC17A6, DBA2, STING1, ADARB1, AHR, BCL2, BDNF, CASP3, CASP8, CCK, CCKBR, COL4A1,
CLDN4, CLDN7, CRK, MAPK14, CST3, CTSD, CYP7A1, FOXO3, FMR1, GAST, GAD2, GGT1, GHRH, CBLIF, GPT, HMGCR, FOXA2, IFIT2, IFNB1, CXCL8, LIG4, MAF, MME, MMP2, MMP3,
NGF, NOTCH3, NUP98, SERPINA1, MAPK1, MAP2K1, PTGS2, PLAAT4, THOP1, TP53, WRN, AIMP2, MIA, TKTL1, CST7, CLDN6, CLDN1, ZMYM3, GRAP2, DNM1L, AHSA1, SNW1, RCOR1, PLEKHM2, LARS2,
CABIN1, RIGI, BACE2, RNF19A, POLDIP2, LATS2, FOXP1, BBC3, LARS1, INPP5K, NUDT11, MEG3, ROBO3, HHIP, SPHKAP, GGTLC1, NUP35, ARK2N, IGLON5, MIR21, MIR31, MIR372, MIR181D, LINC00273, GGTLC5P,
GGTLC3, GGT2P, GGTLC4P, LOC102724197, FMR1-IT1
